Organism: Homo sapiens
Source: KEA3, STRING library
Content: functional partners from STRING

Associated proteins (1542):
ZNF675, PRKAG2, RAB4A, LRRC40, CNTRL, HSPA6, TBC1D10B, LINGO4, RASGRP4, BIRC3, PELI2, RASGRF1, DNAAF9, LRRD1, NT5C3A, IARS1, SENP6, KIF7, RAB14, SUN3, HDAC10, VRK1, SLIT2, PNPLA8, TRIM31,
TOX4, HELZ2, UBE2D1, MFHAS1, LRRC26, NAV1, CDK3, SEPTIN1, CDC20B, MYO1D, PSMB8, SSH2, KIF27, BCL10, RAB2B, SPAG4, CASP7, OTOGL, DYRK2, RERG, PRKD2, SULT2B1, STUB1, PLK3, SGSM2,
PSMA1, MEF2B, PI4KB, FCHO2, OR6C75, RHOV, STX8, EHBP1L1, APOBEC1, TRRAP, CHM, PTPN7, RAPGEF1, BCL3, KMT2D, OR51B4, RIGI, ARAF, NLRP11, PSMD12, RPS15A, LRRC46, CPVL, CDK15, PSMF1,
DGKB, LRFN3, KIF6, TGFBR1, YWHAH, GP1BA, RASGRP3, BTBD6, LGR5, ZFP36L1, PSMB11, ALPL, PSMD6, TTR, LRRC58, ITGAV, LRRTM2, RXFP1, TBCC, PIM2, GPATCH8, MAPK14, TBKBP1, PLD2, LRRC32,
DAG1, POLE, UBC, MYO1A, STX6, RELA, ITPKB, RAD1, SOCS1, IRF2, MYH1, CDC37L1, SPATA13, GAPDH, MAD2L1, TEAD4, TNFSF15, BIRC7, SHANK2, TGFBR2, SETD1A, CAMK1G, USP25, RAB22A, LRMDA,
PRKCD, IL23R, ARF3, CCNA1, CHUK, GPHRB, OMG, RELB, SPTBN1, SEPTIN2, SEPTIN5, IL17A, CDKL3, PHLPP2, ARL8A, DUSP10, PREX1, FAS, CHAD, NFKBIE, HDAC3, MAPK4, VPS26B, A1BG-AS1, GSK3A,
RREB1, PPEF1, POLR2A, MAPK15, UBE2D2, NGF, PSMD2, PRKAB1, RHOA, CCL5, SLC45A3, TLX1, DNAJB7, BCKDK, IRF1, PEX12, ZNF91, LRRC9, HPSE, PIDD1, MOB3A, USP47, TNFRSF25, LRRN3, MYCN,
KIF2C, MYH7B, PIM1, ARL8B, MST1R, AURKC, TNF, NKIRAS1, METTL6, ARF5, MAP3K7, CD40, PTPN1, DUSP1, ESPL1, PTPN2, IRAK1, RND2, MALT1, LRRC49, ID2, PPM1A, SKP1, VRK3, PSMA4,
MEF2D, DROSHA, ENPP2, GDI2, YWHAZ, PPP1CA, RAB39A, MYH7, GNAT2, LRRC63, STYXL2, MYH15, RTN4R, ARL17A, IP6K1, SOS1, PSMD13, LCK, CREB1, MAP3K5, SUV39H1, TTBK1, GRTP1, PSMB5, RAB24,
RCAN2, MS4A4A, FMN2, AKT3, LRRC4C, CCNI, RASIP1, ID4, PIK3CA, ZFP91, PSMB2, RAB11B, PSTPIP1, PABPC1, KIF11, GCNT3, FBXW11, MAP2K1, AKT1, GAK, HDAC6, SRPK3, LRRC8E, LRRIQ3, TRPM6,
PLCD3, DDX60L, ASCC3, RFC3, CDK1, IGSF10, MAPK9, HDAC5, MYO5C, PPP3CC, IFIH1, TLR5, SETDB2, DMXL2, DDX21, PSMC4, EDA2R, TESC, NRROS, PRKAR1A, USP24, ARPC1A, KIF25, GP1BB, RAB5A,
LRRTM3, TBC1D17, LRRN4, IL18R1, CDC27, UBA3, GALK2, EIF2AK1, ARL5A, ARL4C, PSTPIP2, PIK3R4, DNAAF1, TLR7, DAPK1, NAIP, LRRC43, AIRE, PDE4A, CLK3, SENP7, ZNF496, UBE2E3, EGR3, HSPA1L,
NOD2, ZAP70, VSTM2L, DDX60, MYO16, KMT5A, IKBIP, PPP2R5D, GNAQ, SREBF1, TDRD6, PASK, PTPN20, PODN, GP9, SUN1, TNFRSF1B, DIRAS3, AKT2, PSMD11, LRIG3, PSME2, CDC34, SLIT3, BATF2,
DUSP4, EPHX4, PELI1, ARHGEF18, AQP10, RHOBTB2, CCL23, GNAL, C4orf33, UBE2G1, TBX5, PPEF2, SOAT1, PPP5D1P, DIRAS2, TSSK2, IRAK2, ADGRA1, TSKU, GPD1, PIK3CG, RXFP2, TBC1D3K, UBB, MYH3,
FOXS1, LRG1, DYRK4, RAB17, IGF1R, IL12A, PPP2CA, KIF18B, HAS3, PPM1N, PIK3C2G, WDR33, RABL2A, ACTN2, CCNP, TNFSF14, DIS3L2, IGF1, CAPRIN2, MYO1F, CCNB2, DRG2, VASN, KMT2C, HDAC11,
GEM, RRAD, PTPRC, MYH2, APAF1, PSMA3, TP53, SSH1, KRAS, OMD, PDE7B, NRAP, DUSP9, CCDC157, CASP10, SLC2A8, DNMBP, IL1B, GNAI1, UBE2J1, LRRC1, CCNB1, TMEM250, CENPE, RPS11,
KIF20A, TEAD1, MAPK8, SOCS2, ZC3HAV1, RERGL, APIP, DUSP3, FBXW7, VPS52, KRTAP3-3, PDE4D, RAB2A, CDK2, UBE2M, TENT5C, RND1, ISG15, IRF7, RPL5, CD4, SETDB1, TNFSF8, MYH8, CSTF2,
IKBKE, RASGEF1B, UBE2U, JUN, HIPK1, RAB39B, ISLR2, ARL16, STARD9, CIRBP, TOX, IL1R1, UBE2L6, AWAT1, B3GALT5, BIRC2, LRRC56, KIF15, MCUB, PDE4C, SEPTIN4, SCRIB, LRIG2, XIAP, LRR1,
UBE2I, LRRC38, TRIB1, NCF1, CDC14B, RALGPS1, SLIT1, HSP90AB1, CDK18, KIF21A, MAPK6, GADD45G, ADGRA2, SETD1B, DUSP16, MAP3K8, RUNDC1, HDAC2, CSNK1A1, ACTN4, SH3PXD2A, HACE1, UBE2C, LRRC4B, GRB7,
WSCD1, CCNA2, TBC1D3H, SOS2, DNAJC6, SHOC2, TNFRSF1A, FMO4, RTP4, RAP1A, ZFP36L2, DUSP29, CDC20, YWHAQ, ECM2, NYX, MRPL44, PPP6C, BLNK, DUSP26, ID1, STYX, MYH14, TNFRSF13C, TBC1D25,
RNF25, SGSM3, GRB10, RAB5B, SSBP3, LY6E, JARID2, ARRB1, MYD88, LRRC37A3, FLRT3, LINGO2, TAB1, GSK3B, KIF4B, TPBGL, PSMD10, TNPO1, TOX3, TNFSF10, SMYD1, USP6, SPG7, PSMB6, DDB1,
POLR3A, SMC6, KRT10-AS1, SLC2A13, AURKB, HDAC9, GPATCH11, CDC42, TBC1D16, RAC1, DNAJA2, PPP3CB, LRRC3C, RHOU, MEF2C, VPS45, TRAF3IP2, CDKN3, PPP4C, PPP1CC, HSPA2, LRFN4, DFFB, TBC1D9B, DDX49,
AQP9, GNA12, KIF3C, RAD23B, SETD2, MCOLN2, PPP1CB, IFNAR2, KIF5A, TNFRSF13B, DIS3, EPYC, IQGAP2, UPF1, C1S, PDE6C, ARHGEF37, RND3, PPP2R5E, PTGS2, HAS2, PTPN23, MOS, TTBK2, PTPN12,
RHPN2, CDC7, DUSP22, MYH10, RHOB, CD79B, RASL12, TBC1D2, HIPK4, TMBIM1, HLCS, PPM1E, ADCY9, LRGUK, HS3ST1, CEP97, MAPK7, GLRX3, FYRD1, PRKACG, NSD3, RASL11B, MYO9A, MAPK3, UBE2N,
PPIG, LRWD1, GLRX5, CDK14, METTL13, MINK1, HSP90AA1, RHOF, RAC2, PLK4, TSSK3, INSRR, GNB4, MAP3K11, MYO9B, PTPN18, ITSN2, IKBKG, HSPA5, CCL15, RHOJ, TGFB1, PSMA5, LRRC8C, LRIG1,
LRSAM1, ELP1, DRC5, CSNK2B, TSSK4, MOB1B, HMGB1, ACTN3, BIRC5, EIF2AK4, DSTN, MYH13, CASP8, FOXRED2, WEE1, BOLA2, MYO1G, PTPN22, PATL1, USP9X, PPM1B, USF1, PAX2, HMGB3, KMT2A,
TPM1, BCL6, LRRIQ1, SETMAR, DUSP19, GNAT1, STX10, DEPP1, LRRC70, KCNJ11, TBC1D15, PHF7, RRAS2, TLR10, KIF26A, POLR1A, RAB11A, CCNE2, RASGRP2, DCAKD, PEBP1, GNB1, KIF20B, GPD1L, TBC1D3L,
USP28, LSM1, SPI1, PPM1D, DUSP13B, GPHRA, TNFSF11, PPP3CA, NSD2, CDC23, ARHGEF3, HECTD3, WSCD2, PIK3IP1, UNKL, GADD45A, SEM1, ANKRD10, PPP2R5A, TBC1D2B, BUB1B-PAK6, TSSK1B, KIF13A, HSPA1A, MAPK8IP3,
IQGAP1, IFNLR1, UBE2W, CCNO, SOCS3, KIF26B, CLK2, TRAF1, HMG20A, GRID2IP, CCL2, LRRC52, ARHGEF28, SGIP1, KERA, PDK1, STAT1, MYO5A, MXRA5, REM2, TCEAL4, RAP2A, PIK3CB, TBC1D28, ILKAP,
ARL14, DNAJC27, MAPK12, PTPN5, LRRC18, SPTLC3, TRIM14, PSMA8, MYO18B, NCK1, ELP3, PKN2, BOLA2B, SRPK1, FMO1, TNS3, AURKA, FMOD, CABIN1, RHEB, SUV39H2, G2E3, SETBP1, IPMK, UBE2Z,
GRIPAP1, USP6NL, CUL1, EGFR, GRB14, MET, SEPTIN7, CCNJL, MAST1, TLR1, PSMD5, RHOH, HMG20B, USP48, EZH1, CHP2, CASP6, IKBKB, SPP1, EDARADD, PIK3C2B, PSMD4, RAB12, ALYREF, LINGO3,
RAP2B, RCAN1, SMYD4, STK40, NKIRAS2, TOX2, MAPK10, PRKCH, TAB2, MYO3B, ASH1L, PTEN, PLA2G4D, PSMA2, LRCH1, SPTLC2, PSMC6, TBC1D10A, PDE11A, STYXL1, EZH2, TPM4, CSTF2T, PRP4K, USP51,
FHDC1, DCTN4, ATP2A3, GNAS, RPS3A, MAP3K9, FLII, SLC2A6, PAK2, FLRT1, TIFA, TSSK6, MAGEA8, RBM15, MAP3K15, PSME1, CCNG2, HUWE1, RTN4RL2, ZNF711, TPM3, OASL, SFN, KIF23, PTPRZ1,
TRAF3, LRTM2, TRAF4, TRAP1, MAFF, USP10, NUCLEOLIN, PSMB9, HSP90B1, TRAF2, IL6, PDE6A, TBC1D3G, DMAC2, PKN1, PRKAA2, LRCH4, UBA52, STK25, LRRC10B, TIAM1, MAP4K4, LRRC8B, METAP1, LGR4,
SMC4, HELZ, RIT2, DUSP6, LRRC8D, PEX10, TRIL, MYH6, RGS10, HIPK3, TBC1D26, LRRCC1, SETD7, MAP3K3, LRRC24, LRRC57, DUSP14, MAP3K10, PCDHB15, UBE2O, GNA13, CCNG1, PATL2, CCNE1, PAK5,
TLR4, IFT25, UBXN7, PHF6, TBC1D29P, RAB31, EDAR, MAD1L1, LRRC37A, CLIP4, TNFSF12, NKX2-5, DRC3, DMXL1, CDK17, PTPRG, TNS1, TRAPPC9, MYO10, IP6K2, DUSP2, BIRC6, PLCG1, LRRC55, PDK4,
DIABLO, DSE, TBC1D8B, GPN2, NAMPT, CISH, CDK16, RHOG, PDE9A, HMGB2, FADD, ATF6, MAP3K4, REM1, RIPK1, PHLPP1, IL1A, SAMD4A, KIFC3, KIF1C, CASP3, CT55, SAMD4B, MYO6, FBXL15,
DCN, PLK1, PTPDC1, MTOR, MOB3B, ARHGEF38, CSNK1D, IFIT1B, MAP2K2, KREMEN1, RAC3, SLC9A1, LRRC61, UPP2, RHOT2, CFLAR, LRRC37A2, NOD1, PLD1, TBC1D21, INF2, PPP3R2, SOCS6, PP2D1, PDE7A,
PRKAR1B, CYLD, KIF2A, PPTC7, F2R, CD8A, TNFAIP6, ARHGAP27, MAP2K5, GNAI3, ERAS, KIF21B, RAI1, ARL13B, TMEM47, PGS1, ARL10, PSMC5, LRRC10, TBC1D3B, ZFPM2, CRADD, GNB2, LRRC59, RASD2,
ASCC2, MYO1C, FMN1, CLTC, TCF3, GALK1, TRIB3, CNPPD1, PKD1, PKN3, CPN2, LTBR, LCN1, UBE2E2, GNB3, TFAM, SRF, DUSP12, MICALL2, LRCH2, RALGPS2, ARL3, DAAM2, MYC, RHOQ,
HSPH1, TNFRSF12A, RAP2C, PPP2R5B, SSH3, KCNH5, UBE2D3, TLR3, DAAM1, PIK3R5, BIRC8, EHBP1, PSME4, MYH4, YWHAE, TMEM101, TBC1D3D, RRAS, KIF1A, PRKAR2B, GPM6B, DUSP23, PTPN13, RABL2B, ARL17B,
PLD6, TBL1XR1, CYP2C9, EGR1, SLC45A4, TNFRSF10B, CCNI2, RASGRP1, PSMD14, NEDD8, TNFAIP3, RHOBTB3, RFC4, BTRC, TANK, STK38, NF2, TNIK, EIF6, CAPS, CLK1, MAPKAP1, PAK4, CCM2, ARL5C,
KIF18A, LTB, LRRC15, CHML, GNA11, HDAC8, DUSP7, PDCD6IP, LRRC19, KIF16B, PRKAA1, ASPN, TAB3, SPATA32, PDE4B, CD180, GP5, CUL9, MEF2A, DSEL, MAPK13, DGAT1, PREX2, CTU1, AFG3L2,
CIB1, HDAC7, SMTNL1, PSMB3, SH3PXD2B, CTCFL, PLK5, ADORA3, HIVEP2, BTK, LRRTM1, FOS, GATA2, BCL2L1, ECSIT, SMYD2, GATA3, USP40, SMC2, PDK2, FASLG, LRRC69, LRIT1, HUNK, KIF1B,
UHMK1, RHEBL1, FCHSD2, KIF17, ITGB3, NFKBIA, CD40LG, LRRC20, PIK3CD, TNFSF13B, LRRC4, PTPRR, MYO18A, MRAS, EHMT1, SGSM1, CPLANE2, TLR8, NFKBIB, CDC14A, PIM3, PLEKHH3, NIM1K, CD79A, DUSP5,
LRFN1, HSPA1B, MYO7B, GRHPR, NEDD8-MDP1, SMYD3, TRAIP, RHOC, LRIT3, CTLA4, NCF4, RAB25, PFKFB4, NPR3, IL17RA, WDR59, PPP1R7, STAT3, CDC6, PPM1L, CHRNE, TRAF5, FMO5, YWHAB, PPP5C,
NT5C3B, IFI44L, IL1RAPL2, RNASEL, NET1, CDK4, UBE2L3, DUSP28, LRRC17, RSU1, CCNB3, KREMEN2, LRRC53, CALM3, RIT1, DUSP21, GSN, PRKCE, TNPO2, USP34, UBE2R2, ID3, SLC1A1, UBE2S, TNFRSF21,
TRIM23, MAPK1, CCNF, SEC23A, TLR6, SLC45A2, DRG1, PELI3, CGAS, GABRE, CNBD2, MYO5B, PRMT5, PPP2CB, ARL1, TBC1D30, POTEF, ARL15, KIFC2, YWHAG, UBTFL1, PPP2R2A, ARHGEF9, FCHO1, TCF20,
MAP3K1, MYO1E, CFL2, SOAT2, ARL6, BGN, GNA15, DDX5, PIK3C3, MYO19, KIF3B, MOV10L1, CORT, DUSP8, GADD45B, MYO1B, UBE2B, SUN2, PSMB7, TBC1D12, CDK6, STAT6, PDP1, MAP4K2, PDE2A,
TPM2, MOB2, MOB1A, GNAO1, ZSCAN32, FAM162A, RASL11A, RALB, LRRC66, TUBA3E, HNRNPA1, RASL10A, PAK3, SOCS5, PDIK1L, MYH11, RHOD, PSMA7, LRRC2, SCO2, CDC37, CDKN2A, DUSP18, HMGB4, RAB20,
PSMB4, PRKDC, SHANK1, PRKAR2A, LRRC3, PDCD6, TBC1D8, LRCH3, ARF1, PSMD1, AQP3, CAPS2, PERP, GNAZ, HIPK2, PDE6B, MYH9, OPTC, TIRAP, BRCA1, LTA, SUN5, RTN4RL1, NFATC1, NFKB1,
AP3M2, DNAAF11, HNRNPAB, KMT2B, REL, KIF5C, LRRIQ4, RALA, ATM, FXR1, KIF2B, RPS27A, CALM1, PRKCQ, PPM1F, LRRN1, ACTN1, NRAS, PIK3R1, HAS1, RHOBTB1, HDAC1, MS4A4E, RABGAP1L, USP41P,
UBTF, KIF13B, GAS7, PI4KA, RASGRF2, TUBAL3, SOCS4, PRELP, HSPA9, PHC2, PODNL1, TEN1-CDK3, PRKCZ, LRFN5, PSMC1, GNA14, KIF24, ITPR2, HSPA8, LRRC3B, EFHB, PSMD8, ASPM, USP18, TBC1D13,
RASD1, ARL5B, IQCB1, IP6K3, LRRTM4, DYRK3, TNS4, TPTE2, LRIT2, STK11, GNAT3, LRRK1, MYO1H, LY96, STK38L, KIFC1, WASHC2A, CSNK1E, TPTE, PKD2, TLR9, TNS2, CPO, TBC1D14, PIGK,
SRPK2, FYN, SLC2A10, MAPK11, ITSN1, LCP2, WNT5A, TRIB2, CASP2, ASCL1, PSMC3, ARF6, TNFRSF11A, RPTOR, PIK3C2A, PSMB10, LINGO1, RHOT1, ARL4D, IRAK3, MYO15A, RAB42, PDE5A, KLF5, AQP7,
TIAM2, ARHGEF4, KIF9, PDE4DIP, TBK1, MYO7A, PPP3R1, PAK1, FMNL1, METTL21C, ORC1, ERBIN, MELK, DYRK1A, TBC1D3F, DNAJA4, OGT, PPP2R5C, IQGAP3, PHF11, HRAS, LRTM1, YME1L1, TLR2, RADIL,
TEAD3, TEAD2, CCDC43, PSMD7, MOV10, CSNK1A1L, SLC2A12, PSMD3, SMYD5, CCM2L, DIRAS1, CAPSL, PPM1G, DOC2B, CLK4, RAB5C, ARL4A, CTSA, LUM, TBC1D10C, EPM2A, TBC1D9, ZFP36, RAD17, KIF12,
TOR3A, CIB4, CFL1, SNRPA1, HDAC4, CHP1, LRRK2, PLK2, SMG1, GDI1, MAGI3, ADCK1, UBE2E1, LRRC8A, RCAN3, XRRA1, EHMT2, VPS26A, PDE10A, PSMB1, TRADD, RAD23A, LRIF1, ARL11, PDP2,
UBE2K, KIF19, AREL1, ARF4, LRFN2, ADGRA3, LRRC7, RAB4B, SLC45A1, NSD1, DIS3L, KIF22, MBP, ISLR, TPBG, LRRC39, KLHL11, GNAI2, GNB5, RABGAP1, UBE2D4, PDK3, PSME3, OGN, DYRK1B,
UBE2T, USP7, FZR1, CHADL, CCL19, ACTG1, HNRNPM, ANAPC10, PRKAG1, TUBGCP6, PPM1K, KIF4A, MAP2K7, RASL10B, SUMO4, DUSP15, PSMD9, CARD11, FOXK1, INPP5D, KIF5B, NFKB2, MAPKAPK2, DNAJA1, FMO3,
TRAF6, VEGFA, TBC1D3, RAP1B, ARL9, PSMA6, PSMC2, LRRC23, DNAL1, DICER1, RBL1, TBC1D5, TMUB2, SRC, ZMYND15, KIF3A, FMO2, HNRNPF, IFITM3, LRRC30, TUBGCP3, MAP2K4, MOB3C, FMO6P, TMEM255A,
NEGR1, MLKL, KIF14, MYO3A, IGFALS, RHPN1, SPEN, ADAR, FCHSD1, LRRC37B, LRRC28, CXCL13, RIPK4, UBE2A, LRRN2, ATR, LGR6

Kinase: MAP3K14 (mitogen-activated protein kinase kinase kinase 14)
